Compounds and their targets, DrugCentral
Organism: Homo sapiens
Each line gives the genes, then the name.

ADRB1 (pKi 6.6; gpcr) -> prenalterol
ADRB1 (pKi 6.82; gpcr); ADRB2 (pKi 5; gpcr); ADORA3 (pIC50 8.75; gpcr) -> esatenolol
ADRB1 (pKi 7.161; gpcr); ADRB2 (pKd 7.8; gpcr); HTR1A (pKi 5.82; gpcr) -> clenbuterol
ADRB1 (pKi 7.33; gpcr); ADRB3 (pKi 5.26; gpcr); ADRB2 (antagonist; mechanism of action; pKi 9.14; gpcr) -> olodaterol
ADRB1 (pKi 8; gpcr); ADRB2 (pKi 6.2; gpcr) -> cicloprolol
ADRB1 (ppA2 7.82; gpcr); ADRA1A (ppA2 6.08; gpcr) -> medroxalol
ADRB2 (agonist; mechanism of action; gpcr) -> bitolterol
ADRB2 (agonist; mechanism of action; gpcr) -> pirbuterol
ADRB2 (agonist; mechanism of action; gpcr) -> protokylol
ADRB2 (agonist; mechanism of action; gpcr) -> reproterol
ADRB2 (agonist; mechanism of action; gpcr) -> tulobuterol
ADRB2 (agonist; mechanism of action; pEC50 6.9; gpcr) -> fenoterol
ADRB2 (agonist; mechanism of action; pEC50 7.62; gpcr); ADRB3 (pEC50 6.72; gpcr) -> ritodrine
ADRB2 (agonist; mechanism of action; pEC50 8.43; gpcr); DRD2 (pKi 4.07; gpcr) -> procaterol
ADRB2 (agonist; mechanism of action; pKd 6.3; gpcr) -> orciprenaline
ADRB2 (agonist; mechanism of action; pKd 6; gpcr) -> isoetarine
ADRB2 (agonist; mechanism of action; pKi 5.42; gpcr) -> levosalbutamol
ADRB2 (agonist; mechanism of action; pKi 5.6; gpcr) -> ephedrine
ADRB2 (agonist; mechanism of action; pKi 5.6; gpcr) -> terbutaline
ADRB2 (agonist; pKi 6.8; gpcr); ADRB1 (antagonist; mechanism of action; pKi 8.1; gpcr) -> celiprolol
ADRB2 (gpcr); DRD1 (gpcr) -> dopexamine
ADRB2 (pKi 9.94; gpcr); ADRB3 (agonist; pKi 8.7; gpcr) -> carazolol
ADRB3 (agonist; mechanism of action; pEC50 7.65; gpcr) -> mirabegron
ADRB3 (agonist; mechanism of action; pEC50 8.959; gpcr) -> vibegron
ADRB3 (pEC50 7.6; gpcr); ADRB1 (agonist; pKd 6.947; gpcr); ADRB2 (agonist; mechanism of action; pKd 8.538; gpcr) -> arformoterol
AGTR1 (antagonist; mechanism of action; pIC50 7.49; gpcr) -> tasosartan
AGTR1 (antagonist; mechanism of action; pIC50 8.13; gpcr) -> azilsartan medoxomil
AGTR1 (antagonist; mechanism of action; pIC50 8.1; gpcr) -> olmesartan medoxomil
AGTR1 (antagonist; mechanism of action; pIC50 8.7; gpcr) -> eprosartan
AGTR1 (antagonist; mechanism of action; pIC50 9.377; gpcr) -> fimasartan
AGTR1 (antagonist; mechanism of action; pKi 5.33; gpcr) -> valsartan
AGTR1 (antagonist; mechanism of action; pKi 9.1; gpcr); EDNRA (pKi 5; gpcr); SLC10A1 (inhibitor; pKi 4.92; transporter) -> irbesartan
AGTR1 (antagonist; mechanism of action; pKi 9.77; gpcr); AGTR2 (pKi 9.82; gpcr) -> saralasin
AGTR2 (agonist; pKd 10.2; gpcr); AGTR1 (agonist; mechanism of action; pIC50 9.3; gpcr) -> angiotensin II
AKR1A1 (pIC50 6.14; enzyme); AKR1B10 (pKi 7.3; enzyme); AKR1B1 (inhibitor; mechanism of action; pIC50 8.509; enzyme) -> tolrestat
AKR1B1 (pIC50 4.02; enzyme) -> phenylacetic acid
AKR1B1 (pIC50 5.09; enzyme) -> nitazoxanide
AKR1C3 (pIC50 5.3; enzyme); PTGFR (agonist; mechanism of action; pKi 5.3; gpcr) -> bimatoprost
AKR1C3 (pKi 5.82; enzyme) -> cloxazolam
AKT1 (pIC50 5.02; kinase); CDC25A (pIC50 4.6; enzyme) -> miltefosine
